# ADP transport

Organism: Homo sapiens
Source: Harmonizome dataset GO Biological Process Annotations 2025
Set type: biological process
Association: gene-biological process associations from curated gene annotations
Measurement: association by literature curation

The directed movement of ADP, adenosine diphosphate, into, out of or within a cell, or between cells, by means of some agent such as a transporter or pore. (Gene Ontology, GO_0015866)

Genes (8):
SLC25A24, SLC25A23, SLC25A5, SLC25A42, SLC17A9, SLC25A4, SLC25A25, SLC25A41

Link: http://amigo.geneontology.org/amigo/term/GO:0015866
